Gene set: CEP-11981
Species: Homo sapiens
Database: Harmonizome dataset DGIdb Drug Targets 2026
Link: https://dgidb.org/results?searchType=drug&searchTerms=CEP-11981
Set type: drug
Association: protein-drug associations by data aggregation and curation
Measurement: association by data aggregation

Genes (18):
- FCGR1A (Fc gamma receptor Ia)
- TEK (TEK receptor tyrosine kinase)
- MAP3K7 (mitogen-activated protein kinase kinase kinase 7)
- STK3 (serine/threonine kinase 3)
- FLT1 (fms related receptor tyrosine kinase 1)
- GSK3B (glycogen synthase kinase 3 beta)
- AKT1 (AKT serine/threonine kinase 1)
- BLK (BLK proto-oncogene, Src family tyrosine kinase)
- ABL1 (ABL proto-oncogene 1, non-receptor tyrosine kinase)
- NTRK2 (neurotrophic receptor tyrosine kinase 2)
- MET (MET proto-oncogene, receptor tyrosine kinase)
- KDR (kinase insert domain receptor)
- JAK2 (Janus kinase 2)
- NTRK1 (neurotrophic receptor tyrosine kinase 1)
- RET (ret proto-oncogene)
- FLT4 (fms related receptor tyrosine kinase 4)
- FGFR1 (fibroblast growth factor receptor 1)
- EGFR (epidermal growth factor receptor)
